# age related macular degeneration 13

Organism: Xenopus tropicalis
Source: Alliance of Genome Resources disease annotations
Evidence codes: IEA electronic annotation

An age related macular degeneration conferred by heterozygous mutation in the CFI gene on chromosome 4q25.

Associated genes (1):
- cfi (complement factor I): implicated via orthology, IEA based on CFI (Hsa)

Identifier: DOID:0110025
Synonyms: ARMD13
Parent terms: is a age related macular degeneration
